Gene set: RFC1
Species: Homo sapiens
Database: Harmonizome dataset NURSA Protein-Protein Interactions
Description: replication factor C (activator 1) 1, 145kDa. This gene encodes the large subunit of replication factor C, a five subunit DNA polymerase accessory protein, which is a DNA-dependent ATPase required for eukaryotic DNA replication and repair. The large subunit acts as an activator of DNA polymerases, binds to the 3' end of primers, and promotes coordinated synthesis of both strands. It may also have a role in telomere stability. Alternatively spliced transcript variants encoding different isoforms have been noted for this gene. [provided by RefSeq, Mar 2011] (NCBI Entrez Gene Database, 5981)
Link: http://www.ncbi.nlm.nih.gov/gene/5981
Set type: interacting protein
Association: protein-protein associations by co-occurrence of proteins in complexes recovered using IP-MS
Measurement: protein complex by immuno-precipitation followed by mass spectrometry

Genes (4):
- BAG2 (BAG cochaperone 2)
- TUBA1A (tubulin alpha 1a)
- PRPH (peripherin)
- MVP (major vault protein)
